Organism: Homo sapiens
Source: Enrichr library Enrichr Users Contributed Lists 2020
Set type: gene lists contributed by users
Resource: https://maayanlab.cloud/Enrichr

Genes (21):
- ASAP1 (ArfGAP with SH3 domain, ankyrin repeat and PH domain 1)
- BGN (biglycan)
- BMP1 (bone morphogenetic protein 1)
- BNIP2 (BCL2 interacting protein 2)
- CMIP (c-Maf inducing protein)
- CPXM2 (carboxypeptidase X, M14 family member 2)
- FSTL1 (follistatin like 1)
- IRF8 (interferon regulatory factor 8)
- ITGB5 (integrin subunit beta 5)
- LATS2 (large tumor suppressor kinase 2)
- NINJ1 (ninjurin 1)
- OLFM1 (olfactomedin 1)
- PRRX1 (paired related homeobox 1)
- PTPRE (protein tyrosine phosphatase receptor type E)
- RAB31 (RAB31, member RAS oncogene family)
- RAB8B (RAB8B, member RAS oncogene family)
- SH3PXD2B (SH3 and PX domains 2B)
- SLIT3 (slit guidance ligand 3)
- TIFA (TRAF interacting protein with forkhead associated domain)
- TIMP2 (TIMP metallopeptidase inhibitor 2)
- WDFY3 (WD repeat and FYVE domain containing 3)

Gene list: Donwreg SB-Pten
